# PLRG1 (pleiotropic regulator 1)

Organism: Homo sapiens
Source: ChIP-Atlas target genes
Method: ChIP-seq peaks within 1 kb of the transcription start site, averaged over public experiments; at most 1,000 genes are listed

Genes ranked by mean peak score (2):
ASGR2, FOXS1
